GO term: RNA polymerase II CTD heptapeptide repeat phosphatase activity
Species: Candidozyma auris
Database: Gene Ontology annotations
Description: Catalysis of the reaction: RNA polymerase II large subunit CTD heptapeptide repeat--phospho-L-serine/threonine (consensus YSPTSPS) + H2O = RNA polymerase II large subunit + phosphate.
Identifier: GO:0008420
Synonyms: CTD phosphatase activity; RNA polymerase II carboxy-terminal domain phosphatase activity
Parent terms: is a protein serine/threonine phosphatase activity; is a RNA polymerase II CTD heptapeptide repeat modifying activity
Aspect: molecular function
Evidence codes: IEA electronic annotation

Genes annotated directly (1):
- B9J08_003576: enables, IEA
